Organism: Homo sapiens
Source: Harmonizome dataset Phosphosite Textmining Biological Term Annotations
Set type: biological term
Association: protein-biological term associations by occurrence of biological term in abstracts of publications describing phosphosite on protein
Measurement: association by text-mining

Genes (239):
AAK1, ADD1, ADD2, ADRB2, AKT1, AMPH, ARHGEF7, ASIC1, ATM, BRSK1, BSN, CABP4, CACNA1B, CACNA1C, CACNG2, CAMK2A, CAMK2B, CAMK4, CAMKK1, CASK, CDK16, CDK5R1, CDK5R2, CDKN1B, CFL1,
CHRNA7, CHRNB1, CHRND, CLCN3, CNR1, CPEB1, CPLX2, CREB1, CRMP1, CTNNB1, CTNND2, DBN1, DLG1, DLG2, DLG4, DLGAP1, DNAJC5, DNM1, DOK7, DPYSL2, DRD3, EEF2, EIF2S1, EIF4B, EIF4E,
EIF4EBP1, EIF4EBP2, ELK1, EPHA2, EPHA4, EPHB2, EPS8, FMR1, FSCN1, FYN, FZR1, GABBR1, GABBR2, GABPA, GABRA1, GABRB1, GABRB2, GABRB3, GABRG2, GAD2, GAP43, GDI1, GIT1, GJD2, GLRA3,
GLRB, GPHN, GRIA1, GRIA2, GRIA3, GRIA4, GRID2, GRIK1, GRIK2, GRIK5, GRIN1, GRIN2A, GRIN2B, GRIP1, GRM1, GRM2, GRM5, GRM7, GSK3A, GSK3B, H3C1, HDAC5, HES1, HSPB1, HTR1A,
ITPKA, KALRN, KCNA2, KCNA4, KCND2, KCNJ3, KCNJ5, KCNK2, KHDRBS1, KLC2, KSR1, L1CAM, LEPR, LIMK1, LIMK2, LMTK2, LRP4, LRRC4C, LRRC7, MAP2, MAP2K1, MAP2K2, MAPK1, MAPK14, MAPK3,
MAPK8, MAPT, MARCKS, MARK2, MECP2, MEF2A, MTOR, MUSK, MYL12B, NCAM1, NCKIPSD, NDE1, NDEL1, NEUROD1, NFKBIA, NGEF, NLGN1, NOS1, NRXN1, NSF, NSMF, NTRK1, NTRK2, OPRK1, PACSIN1,
PAK1, PANX2, PBK, PDC, PI4KB, PICK1, PIP5K1C, PLCG1, PLCL1, PLK2, PPP1CA, PPP1R14A, PPP1R1A, PPP1R1B, PPP1R2, PPP1R9B, PRKCA, PRKCB, PRKCG, PRKCI, PRKCZ, PRKD1, PSEN1, PSMC5, PTK2,
PTK2B, PTPN5, PTPRT, PXN, RAB11FIP5, RAB3IP, RAP1GAP2, RASGRF2, RIMS1, RPH3A, RPS6, RPS6KA1, RPS6KA5, RPS6KB1, SCN2A, SHANK3, SIK1, SIPA1L1, SLC12A5, SLC18A3, SLC1A2, SLC1A6, SLC38A3, SLC6A1, SLC6A2,
SLC6A3, SLC6A4, SNAP25, SNAP91, SNAPIN, SNCA, SNCB, SNPH, SORBS3, SPRY2, SPTAN1, SPTBN1, SRC, SRR, STAT3, STK38, STMN1, STX1A, STX1B, STXBP1, STXBP5, SYN1, SYN2, SYN3, SYNGAP1,
SYNJ1, SYP, SYT1, SYT12, SYT4, TAOK2, TH, TIAM1, TLN1, TRPV1, VAMP2, VASP, WASF1, WWC1

Gene set: synaptic
